Organism: Mus musculus
Source: Alliance of Genome Resources disease annotations
Evidence codes: IEA electronic annotation

Associated genes (4):
- Clmp (CXADR-like membrane protein): implicated via orthology, IEA based on CLMP (Hsa)
- Insr (insulin receptor): marker via orthology, IEA based on Insr (Rno)
- Lep (leptin): implicated via orthology, IEA based on Lep (Rno)
- Lepr (leptin receptor): marker via orthology, IEA based on Lepr (Rno)

Disease: short bowel syndrome
An intestinal disease that is characterized by a reduced ability to absorb nutrients due to the physical loss or the loss of function of a portion of the small and/or large intestine.
Identifier: DOID:10605
Synonyms: CLMP-RELATED CONDITION; congenital short bowel syndrome; congenital short bowel syndrome 1; CONGENITAL SHORT BOWEL SYNDROME, AUTOSOMAL RECESSIVE; CSBS; short gut syndrome
Parent terms: is a intestinal disease; is a Postoperative Complications; is a Malabsorption Syndromes
